Set: Hereditary Cancer Syndrome
Species: Homo sapiens
Database: Enrichr library GeDiPNet 2023
Set type: genes associated with a disease
Resource: http://gedipnet.bicnirrh.res.in/

Genes (67):
- ABRAXAS1 (abraxas 1, BRCA1 A complex subunit)
- APC (APC regulator of Wnt signaling pathway)
- ATM (ATM serine/threonine kinase)
- BAP1 (BRCA1 associated deubiquitinase 1)
- BARD1 (BRCA1 associated RING domain 1)
- BLM (BLM RecQ like helicase)
- BMPR1A (bone morphogenetic protein receptor type 1A)
- BRCA1 (BRCA1 DNA repair associated)
- BRCA2 (BRCA2 DNA repair associated)
- BRIP1 (BRCA1 interacting DNA helicase 1)
- C11orf65 (chromosome 11 open reading frame 65)
- CDH1 (cadherin 1)
- CDK4 (cyclin dependent kinase 4)
- CDKN2A (cyclin dependent kinase inhibitor 2A)
- CDKN2B-AS1 (CDKN2B and CDKN2A antisense cis and trans regulatory RNA 1)
- CHEK2 (checkpoint kinase 2)
- CTNNA1 (catenin alpha 1)
- DICER1 (dicer 1, ribonuclease III)
- EXT2 (exostosin glycosyltransferase 2)
- FANCC (FA complementation group C)
- FBXO11 (F-box protein 11)
- FH (fumarate hydratase)
- FLCN (folliculin)
- HFE (homeostatic iron regulator)
- HOXB13 (homeobox B13)
- MAX (MYC associated transcriptional regulator X)
- MITF (melanocyte inducing transcription factor)
- MLH1 (mutL homolog 1)
- MPRIP (myosin phosphatase Rho interacting protein)
- MRE11 (MRE11 double strand break repair nuclease)
- MRPS18C (mitochondrial ribosomal protein S18C)
- MSH2 (mutS homolog 2)
- MSH6 (mutS homolog 6)
- MUTYH (mutY DNA glycosylase)
- NBN (nibrin)
- NF1 (neurofibromin 1)
- NTHL1 (nth like DNA glycosylase 1)
- PALB2 (partner and localizer of BRCA2)
- PMS2 (PMS1 homolog 2, mismatch repair system component)
- POLD1 (DNA polymerase delta 1, catalytic subunit)
- POLE (DNA polymerase epsilon, catalytic subunit)
- PTCH1 (patched 1)
- PTEN (phosphatase and tensin homolog)
- RAD50 (RAD50 double strand break repair protein)
- RAD51B (RAD51 paralog B)
- RAD51C (RAD51 paralog C)
- RAD51D (RAD51 paralog D)
- RB1 (RB transcriptional corepressor 1)
- RECQL (RecQ like helicase)
- RET (ret proto-oncogene)
- SDHA (succinate dehydrogenase complex flavoprotein subunit A)
- SDHAF2 (succinate dehydrogenase complex assembly factor 2)
- SDHB (succinate dehydrogenase complex iron sulfur subunit B)
- SDHC (succinate dehydrogenase complex subunit C)
- SDHD (succinate dehydrogenase complex subunit D)
- SMAD4 (SMAD family member 4)
- SMARCA4 (SWI/SNF related BAF chromatin remodeling complex subunit ATPase 4)
- SMARCB1 (SWI/SNF related BAF chromatin remodeling complex subunit B1)
- SMARCE1 (SWI/SNF related BAF chromatin remodeling complex subunit E1)
- STK11 (serine/threonine kinase 11)
- TH2LCRR (T helper type 2 locus control region associated RNA)
- TMEM127 (transmembrane protein 127)
- TOE1 (target of EGR1, exonuclease)
- TP53 (tumor protein p53)
- TSC2 (TSC complex subunit 2)
- VHL (von Hippel-Lindau tumor suppressor)
- XRCC2 (X-ray repair cross complementing 2)
